Resistance SR3
Homo sapiens, Enrichr library Enrichr Users Contributed Lists 2020

Set type: gene lists contributed by users
Resource: https://maayanlab.cloud/Enrichr

Genes (402):
ABCC9, ACAT2, ACSBG1, ADAM21, ADAMTS6, ADCY5, AHDC1, AHNAK, ALCAM, ALDH1L1, ALK, ALOX12, ALPK2, ANK2, ANKMY1, ANKRD13B, APP, ARAP1, ARHGAP30, ARID3A, ARL13B, ARMC9, ARPC5, ARPC5L, ATAD2B,
ATG9B, AUTS2, BARHL1, BCKDHA, BMP10, BRD10, BRINP1, BRPF1, BTBD17, BTBD7, BTBD8, BTG4, CATSPER4, CCDC137, CCDC138, CCND2, CD247, CD300LG, CD83, CDH22, CDHR5, CDK13, CDK4, CDKN2D, CDON,
CLCN5, CLK1, CLSTN2, CNGB3, CNP, CNTNAP2, COL11A1, COL22A1, COL4A1, COL4A3, COL6A3, COMMD2, CPA2, CPSF4, CPVL, CPXM2, CPZ, CROCC, CSF2RB, CSMD1, CSMD3, CSNK2A1, CSNK2A3, CTAGE1, CTAGE15,
CTAGE4, CTAGE6, CTAGE8, CTAGE9, CUL1, CWF19L1, CYC1, CYP11B1, CYP11B2, CYP4F22, DAB2IP, DAPK2, DCTPP1, DGAT1, DHX16, DHX38, DIABLO, DIS3L2, DLL4, DNAH5, DNAH8, DOCK4, DSE, DUSP7, EEA1,
EEFSEC, EFS, EIF1AX, EIF1AY, EIF3L, EIF4G3, EMB, EML4, EML5, EPHA4, ERBB2, ESPNL, ESR2, F5, FAHD2A, FAHD2B, FAM227A, FAM91A1, FAT1, FBXL19, FBXO34, FBXW11, FCGBP, FCHSD1, FGF4,
FLT3, FMNL3, FOLH1, FOLH1B, FREM2, FREM3, FRY, FTH1, FUS, FUT9, FXR1, FZD5, FZD7, GAK, GALC, GATM, GJA8, GNL2, GORAB, GPR149, GPR150, GRIN2A, GRIN3A, GRINA, GRM4,
GSR, GTF3C2, HAX1, HDAC5, HDAC7, HELQ, HGS, HIRIP3, HIVEP1, HOXD13, HTR5A, IFITM5, IQCF5, IRAK4, IRS1, IRX3, ITGB4, ITPKC, KANK1, KBTBD13, KCNG4, KCNMA1, KDM4B, KIAA0586, KIAA1210,
KIF26A, KIF6, KLHDC7A, KREMEN1, KREMEN2, KRTAP13-2, KRTAP13-4, KRTAP19-3, LAMA2, LAMA3, LCLAT1, LIMCH1, LIMD1, LLGL2, LMNA, LOX, LRRC57, LTK, LUC7L3, LYST, MAGEB6, MAGEB6B, MAML2, MAN2C1, MAP3K3,
MAP7D1, MAPK8, MASTL, MAVS, MCF2L, MCM3AP, MCOLN3, MED13, MEX3D, MFRP, MIA2, MICALL2, MPO, MTA2, MUC16, MUC2, MYLK, MYO10, MYO1D, NAE1, NAT14, NBEAL2, NEIL1, NIT2, NOBOX,
NOTCH4, NPAS3, NPNT, NUDC, OBSCN, OCEL1, OLFM1, OR1C1, OR2A4, OR2A7, OR4L1, OR52A5, OR52D1, ORAI1, OTOG, OTOP1, PABPC1, PABPC3, PARP4, PCDHA13, PCDHA3, PCLO, PCSK4, PDCD7, PDE10A,
PDE3A, PDE4DIP, PDIA5, PEAR1, PEX11G, PHLDB3, PIEZO1, PIP4K2C, PKP3, PLA2G4C, PLA2G6, PLD1, PLK2, POLD1, POLQ, POM121, POM121B, POM121C, PPIF, PPL, PPP1R14D, PPP1R3C, PPRC1, PRDM10, PRDM7,
PRDM9, PRKCE, PRPH2, PRR12, PRR7, PRRC2A, PSD2, PTPRH, PTPRO, RAB12, RAB37, RAB40C, RABEP1, RAD51AP2, RARB, RARRES1, RASGRF1, REEP6, REST, RFC1, RFX1, RIT2, RPL7A, RPS6KA2, RTN1,
RTN4R, RWDD4, SARM1, SBNO1, SDAD1, SDF4, SDK1, SEC16A, SEMA6D, SERINC5, SETBP1, SFSWAP, SGPP2, SH2B1, SHANK1, SHROOM1, SLC12A9, SLC16A5, SLC16A7, SLC22A17, SLC30A9, SLC4A11, SLC4A9, SLC5A5, SNX1,
SOBP, SOX15, SREBF1, SRFBP1, STARD9, STXBP3, STYK1, SVIL, SYDE1, SZT2, TBC1D10B, TBXAS1, TCF19, TENM4, TET1, TEX15, TIMELESS, TMEM135, TMEM14A, TMEM168, TMEM198, TMOD3, TNFRSF8, TNPO2, TPR,
TPST1, TRIO, TRMT10C, TRPV6, TTLL10, TTYH3, UBALD2, UBR7, UNC79, UPF2, URB1, USP21, USP34, USP36, USP51, USP6NL, VPS29, VPS4A, VSTM2A, VTI1A, VWA5B1, WWC1, ZBTB38, ZBTB45, ZC3H10,
ZC3H12D, ZC3H7A, ZFP36L2, ZFP42, ZFP91, ZFYVE26, ZHX2, ZNF117, ZNF286A, ZNF286B, ZNF292, ZNF319, ZNF469, ZNF490, ZNF595, ZNF607, ZNF703, ZNF704, ZNF708, ZNF716, ZNF718, ZNF726, ZNF728, ZNF729, ZNF732,
ZNF775, ZNF90
